Organism: Canis lupus familiaris
Source: Gene Ontology annotations
Aspect: biological process
Evidence codes: IBA biological aspect of ancestor; IEA electronic annotation

Genes annotated directly (4):
- FBXO47 (F-box protein 47): involved in, IEA
- SUN1 (Sad1 and UNC84 domain containing 1): involved in, IEA
- TERB1 (telomere repeat binding bouquet formation protein 1): involved in, IEA; IBA
- TERB2 (telomere repeat binding bouquet formation protein 2): involved in, IBA; IEA

GO term: meiotic attachment of telomere to nuclear envelope
The meiotic cell cycle process in which physical connections are formed between telomeric heterochromatin and the nuclear envelope, facilitating bouquet formation.
Identifier: GO:0070197
Parent terms: is a chromosome attachment to the nuclear envelope; is a meiotic cell cycle process; part of meiotic telomere tethering at nuclear periphery
